ZNF800 human tf ARCHS4 coexpression
Homo sapiens, Enrichr library ARCHS4 TFs Coexp

Set type: genes whose expression correlates most with the named gene across public RNA-seq samples
Resource: http://amp.pharm.mssm.edu/archs4

Genes (299):
ABHD13, ABI1, AC006978.6, AC013264.1, ACAP2, ADAM28, ADCY7, AFTPH, AHR, AHSA2P, AKAP13, ANKHD1, ANKRD13A, ANKRD28, ANKRD44, AP000347.2, APBB1IP, APOL6, ARAP2, ARHGAP15, ARHGAP30, ARHGAP4, ARHGEF3, ARHGEF6, ARID2,
ARMH1, ATM, ATP11B, ATP8B4, ATXN7, BACH1, BCL2, BTAF1, BTG1, BTG2, BTK, BTLA, BTN2A1, CASP8, CD28, CD302, CD53, CDC42SE2, CDK6, CHD1, CHIC2, CIITA, CLEC12A, CLEC2B, CLECL1,
CLINT1, CLK1, CMAHP, CNOT8, CNTRL, COPB1, CREBRF, CSGALNACT2, CSRNP1, CTB-133G6.1, CTBS, CTD-2207O23.3, CYLD, CYTH1, CYTIP, DCK, DDX3X, DENND4A, DMXL1, DNAJC13, DOCK10, DOCK11, DOCK2, DOCK8, DPYD,
DUSP10, DYRK1A, EDEM1, EIF2A, ELF1, ELK4, EMB, EPC1, ERBIN, ETS1, EVI2B, EXOC8, FAM107B, FBXL3, FLI1, FNBP1, FNBP4, FOSL2, FOXN2, FYB1, FYRD1, GNA13, GPR152, GPR174, GPRIN3,
GTF3A, GUF1, GVINP1, HAPSTR1, HCLS1, HECA, HERC1, HIPK1, HSH2D, IKZF1, IL10RA, IL7R, IQGAP1, IRAK3, ITGA4, ITK, ITSN2, JAK1, JAK2, JMJD1C, KAT6A, KCNA3, KDM2A, KDM7A, KLF13,
KLF3, KMT2C, KMT2E, LCP1, LCP2, LNPEP, LRRFIP1, LSM8, LUC7L2, LY75, LYN, LYST, LYZ, MAP3K1, MAP3K2, MBNL1, MBOAT1, MCCC1, MCL1, MCTP2, MED13L, MIS18BP1, MS4A3, MTCO2P11, MTM1,
MTND2P29, MYB, MYCBP2, MYO1G, NBN, NCKAP1L, NEU3, NFKBIZ, NIPBL, NLRC5, NR3C1, NUCB2, NUFIP2, OGT, OSBPL8, OTUD1, OTULINL, P2RY10, P2RY8, PARP8, PARVG, PCF11, PCGF5, PDCD4, PDE4B,
PELI1, PHF20L1, PHF3, PIK3CA, PIK3CG, PIK3IP1, PIK3R1, PIKFYVE, PLEK, PLEKHA2, PNRC1, PPIP5K2, PPP1R15B, PPP3CC, PPP4R3A, PPTC7, PRDM2, PRKAA1, PRKCH, PTPN22, PTPRC, PTPRE, RAP1B, RAPGEF6, RASA2,
RASGRP2, RASSF1, RASSF5, RBL1, RBL2, RBM39, RCSD1, RELCH, RELL1, RELT, RESF1, RFX8, RICTOR, RIGI, RLIM, RNF125, RNF149, RNF169, RNF19A, RORA, RP11-423E7.1, RP11-437B10.1, RP11-488L18.4, RP11-632K20.7, RP11-704M14.2,
RP11-705C15.2, RREB1, RUNX1, RUNX3, SAMSN1, SCAF11, SEPTIN6, SETX, SF3B1, SH3KBP1, SLBP, SLC12A6, SLC39A3, SMARCA2, SMCHD1, SMCR8, SMG1, SMG1P1, SMG1P2, SNRK, SP100, SP3, SPG11, SPN, SPOPL,
SRGN, SRSF2, SSH2, STAT5A, STK17B, STK4, STX11, SYK, SYNE3, TANK, TC2N, TCF7, TENT5A, TET2, TMC6, TMC8, TNFAIP3, TNFAIP8, TRAPPC10, TRIM14, TRIM22, TRIM38, TTLL3, TXNIP, UBR2,
UHMK1, USF3, USP15, USP24, USP34, USP38, VCPIP1, VPS13B, VPS13C, WAPL, WASHC4, WIPF1, XRN1, YPEL2, ZBTB1, ZBTB24, ZKSCAN8, ZNF266, ZNF267, ZNF394, ZNF41, ZNF609, ZNF655, ZNF660
